# ATG2A

Organism: Homo sapiens
Source: Harmonizome dataset Pathway Commons Protein-Protein Interactions
Set type: interacting protein
Association: protein-protein associations from low-throughput or high-throughput protein-protein interaction data
Measurement: association by data aggregation

autophagy related 2A.  (NCBI Entrez Gene Database, 23130)

Genes (288):
HSPBP1, RPS4Y1, CCDC106, KRT31, FLG, DNAAF4, HSPA6, WDR18, PIK3CG, ESR2, MRPS15, PES1, STIP1, EDC4, RRP12, CGN, RTCB, PROSER2, DNAJC7, GNAI3, RPLP0, CDC16, GNL3, TTC28, FAM120A,
ACTR3, GTF3C1, RPS25, THOC6, RPS9, MYLK2, CLCF1, CWC27, SLC25A22, KHDRBS1, RBM43, ATG4B, GABARAPL1, GIGYF1, LLGL1, GFAP, MRPS2, ARPC2, CCAR1, FMR1, SIPA1L2, PRKAR1A, MAP1LC3C, HCFC2, RALY,
PRKDC, CLINT1, RRBP1, GSPT1, RPS6, CHM, CNN1, FTSJ3, SLC25A12, EEF1A2, SRSF5, BRD8, DLGAP4, BAG5, SPTLC2, COPB2, MRPS31, PABPC1L, TRIM24, HEATR4, HCFC1, MED17, CTTN, SF3B3, CPT1A,
WDR11, ANKFY1, PIK3R4, RBM14, RPS16, SHMT2, SLC7A6, MRPL44, GNB3, ABRAXAS2, GOLGA4, PRPF31, MED27, UIMC1, MED23, RBM10, CPSF6, IPO5, TBC1D2B, RPS18, PABPC3, UGGT2, HTATSF1, RPL13AP3, RPL3L,
SUPT5H, KRT85, DDX39A, RPL32, SMARCC2, NRIP1, SCN1A, NEDD4, DDX41, GTF3C5, MED4, CWC15, PTCD3, PABPC5, SSR1, HR, ATG7, NOP56, SND1, SMN2, CUL3, MYBBP1A, GYG1, NCBP1, TEX10,
EPB41L5, RPS11, BABAM1, RPL36AL, PRDX3, MRPS27, AP2A1, CLASP2, FIP1L1, NBPF8, WDR62, SMC1A, MMS19, RMDN3, LARP1, LRRC59, RPL17, TAF15, BRCC3, GYS1, NEK9, MRPL45, RPL7, MTA2, HSPA8,
RPL23, MED14, MYO3B, LYAR, MAP1LC3B, KRT36, GNL2, BICD1, PRRC2C, PKP3, TMX3, ABRAXAS1, RPS24, RPS3, TMEM160, MED13, LAS1L, SMTN, FLNA, GSN, RBMXL2, LRRC1, SERBP1, CUL1, HADHA,
RBM47, MED12, DDX50, RPL18A, KRT33B, ATG3, RPL23A, SIN3A, GTPBP4, H1-2, MED24, COPG2, ESR1, PRPH, ACTB, DNAJB1, GABARAP, PRKRA, RAB5C, KATNAL2, ATP5MK, CTNNB1, TTC4, RBM25, DDX3X,
SPRR1B, MRPS22, SRSF2, PHB2, RPL7A, AURKA, SQSTM1, NIPSNAP2, RPS4X, SF3A1, DHRS7B, PHB1, NUP205, RPS27L, RABGAP1, PBRM1, GABARAPL2, RPS13, LONP1, RPF2, GOLGA3, RPL36, GTF3C4, TCOF1, PRKCI,
FKBP8, PRDX4, PSMD1, ACAD11, STBD1, NIPSNAP1, WDR45, SMARCA5, KEAP1, ANAPC5, CDC5L, LAD1, RACK1, MRPS9, NCOA3, LRPPRC, HP1BP3, KBTBD6, MYL6, RPN2, MED1, MIDEAS, PELP1, ACTN1, KRT35,
KBTBD7, ACTN3, RAB1A, NSMAF, SLC25A13, RPL29, BABAM2, MRPS5, TOGARAM1, NRF1, RPS7, ASB2, SSR3, RPS26, EIF3I, CLPB, MRPS21, KRI1, WIPI1, FLNB, NAT10, NDUFAF3, FLNC, LGALS7B, DNTTIP1,
MAGED2, MED16, ATG2B, IQGAP2, MYO1C, SEC61B, VIM, SYNGAP1, PKP1, AKAP9, HADHB, TRMT61A, PREPL

Link: http://www.ncbi.nlm.nih.gov/gene/23130
